Organism: Escherichia coli K-12
Source: Gene Ontology annotations
Aspect: molecular function
Evidence codes: IBA biological aspect of ancestor; IMP mutant phenotype

Genes annotated directly (2):
- lptA (lipopolysaccharide transport system protein LptA): enables, IMP PMID:17056748; IBA
- lptC (lipopolysaccharide transport system protein LptC): enables, IMP PMID:16765569; IBA

GO term: glycolipid transfer activity
Removes a glycolipid from a membrane or a monolayer lipid particle, transports it through the aqueous phase while protected in a hydrophobic pocket, and brings it to an acceptor membrane or lipid particle. A glycolipid is a compound usually containing 1-4 linked monosaccharide residues joined by a glycosyl linkage to a lipid.
Identifier: GO:0017089
Synonyms: glycolipid carrier activity
Parent terms: is a lipid transfer activity
